# Pyruvate Dehydrogenase Phosphatase Deficiency

Organism: Rattus norvegicus
Source: Rat Genome Database disease ontology annotations
Evidence codes: ISO sequence orthology

Genes annotated directly (2):
- Pdp1 (pyruvate dehydrogenase phosphatase catalytic subunit 1): ISO from CTD; ISO from OMIM; ISO from ClinVar PMID:25741868
- Pdhb (pyruvate dehydrogenase E1 subunit beta): ISO from ClinVar PMID:18164639

Identifier: DOID:9005740
Synonyms: Lactic acidemia with pyruvate dehydrogenase phosphatase deficiency; PDHPD; PDP1-RELATED CONDITION
Parent terms: is a lactic acidosis
